# hypoxanthine phosphoribosyltransferase activity

Organism: Bos taurus
Source: Gene Ontology annotations
Aspect: molecular function
Evidence codes: IBA biological aspect of ancestor; IEA electronic annotation; ISS sequence or structural similarity

Catalysis of the reaction: IMP + diphosphate = hypoxanthine + 5-phospho-alpha-D-ribose 1-diphosphate.

Genes annotated directly (4):
- E1BA06: enables, IEA; IBA
- HPRT1 (hypoxanthine phosphoribosyltransferase 1): enables, IEA; ISS; IBA
- LOC510369 (hypoxanthine-guanine phosphoribosyltransferase): enables, IEA
- LOC788520 (craniofacial development protein 2): enables, IEA

Identifier: GO:0004422
Parent terms: is a purine phosphoribosyltransferase activity
